Organism: Homo sapiens
Source: Enrichr library DisGeNET
Set type: genes associated with a disease
Resource: https://www.disgenet.org

Genes (26):
DSPP EDNRB NPC1 GSDME TECTA BBS10 CAT PTGDS MYH9 ATP1B1 ZAN XBP1 PAX2 SOD2 GJB3 OPA1 KCNJ10 HSPA4 SYNE4 SLITRK6 GJB2 SLC12A2 ATP1A1 P2RX2 RPGR
ILDR1

Gene set: Hearing Loss, High-Frequency
